# abnormal parasympathetic nervous system physiology

Organism: Mus musculus (genes given as human orthologs)
Source: Harmonizome dataset MPO Gene-Phenotype Associations
Set type: phenotype
Association: gene-phenotype associations from phenotyping studies of knockout mice
Measurement: association by various assays depending on phenotype

any functional anomaly of the part of the autonomic nervous system that innervates smooth muscle, cardiac muscle and glands and generally acts to conserve resources and restore homeostasis, often with effects reciprocal to the sympathetic nervous system (Mammalian Phenotype Ontology, MP_0006277)

Genes (7):
NHLH1, ROBO3, DBX1, NDUFS4, KDM6B, NDN, SLC17A6

Link: http://www.informatics.jax.org/searches/Phat.cgi?id=MP:0006277
